# beta thalassemia

Organism: Caenorhabditis elegans
Source: Alliance of Genome Resources disease annotations
Evidence codes: IEA electronic annotation

A thalassemia characterized by the reduced or absent synthesis of the beta globin chains of hemoglobin.

Associated genes (11):
- bcl-11 (C2H2-type domain-containing protein): implicated via orthology, IEA based on BCL11A (Hsa)
- elt-1 (GATA-type domain-containing protein;Transcription factor elt-1): implicated via orthology, IEA based on GATA1 (Hsa)
- glb-14 (Globin domain-containing protein): implicated via orthology, IEA based on HBB (Hsa)
- glb-34 (Globin domain-containing protein): implicated via orthology, IEA based on HBB (Hsa)
- gsr-1 (Glutathione reductase, mitochondrial): marker via orthology, IEA based on GSR (Hsa)
- hbs-1 (Tr-type G domain-containing protein): implicated via orthology, IEA based on HBS1L (Hsa)
- mec-6 (Mechanosensory abnormality protein 6): marker via orthology, IEA based on PON1 (Hsa)
- poml-2 (Arylesterase): marker via orthology, IEA based on PON1 (Hsa)
- poml-3 (SMP-30/Gluconolactonase/LRE-like region domain-containing protein): marker via orthology, IEA based on PON1 (Hsa)
- poml-4 (Arylesterase): marker via orthology, IEA based on PON1 (Hsa)
- trt-1 (Telomerase reverse transcriptase): marker via orthology, IEA based on TERT (Hsa)

Identifier: DOID:12241
Synonyms: Beta-thalassemia, lermontov type; beta thalassemias; beta Type Microcytemia; beta Type Microcytemias; beta Type Thalassemia; beta Type Thalassemias
Parent terms: is a thalassemia
Child terms with annotated genes: autosomal dominant beta thalassemia (2); beta-thalassemia major (4); delta beta-thalassemia (2); X-linked thrombocytopenia with beta-thalassemia (1)
